Organism: Homo sapiens
Source: ScType database
Tissue: Immune_plus

Expressed markers (23):
KLRB1, FCGR3B, NCAM1, KIR2DL4, NCR1, KLRD1, KLRK1, CD247, ITGAM, CD69, ZMAT4, GZMA, CD8A, CD2, COX6A2, NKG7, IL2RB, CD3G, GZMM, CD3D, GNLY, CD3E, GZMB

Cell type: CD8+ NKT-like cells, Immune_plus
